Set: prostate gland epithelium morphogenesis
Species: Homo sapiens
Database: Harmonizome dataset GO Biological Process Annotations 2015
Description: The process in which the anatomical structures of epithelia of the prostate gland are generated and organized. An epithelium consists of closely packed cells arranged in one or more layers, that covers the outer surfaces of the body or lines any internal cavity or tube. (Gene Ontology, GO_0060740)
Link: http://amigo.geneontology.org/amigo/term/GO:0060740
Set type: biological process

Genes (25):
- FRS2 (fibroblast growth factor receptor substrate 2)
- FGF10 (fibroblast growth factor 10)
- NOTCH1 (notch receptor 1)
- IGF1R (insulin like growth factor 1 receptor)
- FEM1B (fem-1 homolog B)
- TP63 (tumor protein p63)
- HOXA13 (homeobox A13)
- RARG (retinoic acid receptor gamma)
- ESR1 (estrogen receptor 1)
- FGFR2 (fibroblast growth factor receptor 2)
- TNC (tenascin C)
- BMP4 (bone morphogenetic protein 4)
- STAT5A (signal transducer and activator of transcription 5A)
- ESR2 (estrogen receptor 2)
- SFRP1 (secreted frizzled related protein 1)
- GLI2 (GLI family zinc finger 2)
- SHH (sonic hedgehog signaling molecule)
- FOXA1 (forkhead box A1)
- HOXD13 (homeobox D13)
- NOG (noggin)
- NKX3-1 (NK3 homeobox 1)
- CD44 (CD44 molecule (IN blood group))
- HOXB13 (homeobox B13)
- CYP7B1 (cytochrome P450 family 7 subfamily B member 1)
- IGF1 (insulin like growth factor 1)
